Organism: Bos taurus
Source: Gene Ontology annotations
Aspect: biological process
Evidence codes: IBA biological aspect of ancestor; IEA electronic annotation; ISS sequence or structural similarity

Genes annotated directly (3):
- SLC2A1 (solute carrier family 2 member 1): involved in, IBA; IEA
- SLC2A10 (solute carrier family 2 member 10): involved in, IEA
- SLC2A8 (solute carrier family 2 member 8): involved in, IEA; ISS

Genes annotated directly: involved in, IBA (6):
LOC538810, SLC2A11, SLC2A2, SLC2A3, SLC2A4, SLC2A5

GO term: dehydroascorbic acid transport
The directed movement of dehydroascorbate into, out of or within a cell, or between cells, by means of some agent such as a transporter or pore. Dehydroascorbate, 5-(1,2-dihydroxyethyl)furan-2,3,4(5H)-trione, is an oxidized form of vitamin C.
Identifier: GO:0070837
Synonyms: dehydroascorbate transport
Parent terms: is a vitamin transport
